Therapeutic Target Database, successful target

Drugs by highest clinical status
Approved: Alpha-acetyldigoxin (modulator); Beta-acetyldigoxin (modulator)


Target: Sodium pump (NaP)
